Organism: Homo sapiens
Source: Harmonizome dataset PFOCR Pathway Figure Associations 2024
Set type: pathway
Association: protein-pathway associations extracted from figures in published literature
Measurement: association by literature curation

Genes (52):
PSMA6, GAS1, EIF4G1, HLA-C, PPARGC1A, PPARG, SERPINA1, HOXA5, FNTA, HLA-G, ONECUT1, IGFBP1, CKS1B, MAPK1, B2M, NR1H3, STAT1, TXN, BRD2, HMGCS2, DBI, E2F4, NFKBIB, ETS2, NRIP1,
E2F1, PPARA, STUB1, TNF, HLA-B, APOA2, RELA, MMP7, ADM, MKNK2, ABCA1, JUN, PSMA3, HNF4A, NCOA2, NR3C1, SMARCA4, CASP3, LCAT, YWHAE, PSMB8, YY1, MMP11, MYC, NCOA1,
PCK1, HSPA4

Gene set: PMC1186734__F6
Glucocorticoid Receptor-Dependent Gene Regulatory Networks (Pathway Figure Optical Character Recognition, )
Study: PMC1186734
Link: https://pfocr.wikipathways.org/figures/PMC1186734__F6.html
